# Lung_Wikman02_26genes

Organism: Homo sapiens
Source: GeneSigDB
Tissue: Lung
Study organism: Human
Platform: Clontech_Atlas_13K
Source paper: PMID 12173052, table11

Table 1 Genes found deregulated in both the PCA analysis and the permutation test *see article

Genes (26):
- AHR (aryl hydrocarbon receptor)
- AKAP12 (A-kinase anchoring protein 12)
- ANKRD1 (ankyrin repeat domain 1)
- BMPR2 (bone morphogenetic protein receptor type 2)
- CAV1 (caveolin 1)
- CAV2 (caveolin 2)
- CCNB1 (cyclin B1)
- CHI3L2 (chitinase 3 like 2)
- DSP (desmoplakin)
- H4C15 (H4 clustered histone 15)
- HDGF (heparin binding growth factor)
- HMGA1 (high mobility group AT-hook 1)
- IGFBP3 (insulin like growth factor binding protein 3)
- KLF10 (KLF transcription factor 10)
- KLF6 (KLF transcription factor 6)
- KRT8 (keratin 8)
- MIF (macrophage migration inhibitory factor)
- MMP12 (matrix metallopeptidase 12)
- NME1 (NME/NM23 nucleoside diphosphate kinase 1)
- PLK1 (polo like kinase 1)
- RRM2 (ribonucleotide reductase regulatory subunit M2)
- SFN (stratifin)
- TIMP3 (TIMP metallopeptidase inhibitor 3)
- TNC (tenascin C)
- TOP2A (DNA topoisomerase II alpha)
- TYROBP (transmembrane immune signaling adaptor TYROBP)
